adult rectum
Homo sapiens, Enrichr library Tissue Protein Expression from Human Proteome Map

Set type: proteins with high abundance in a cell line or tissue by mass spectrometry
Resource: http://www.humanproteomemap.org/index.php

Genes (301):
ACOT4, ADAM2, ADAMTS6, ADAMTSL5, ADCY1, ADCYAP1R1, ADH6, AGXT2, ALG1L2, AMACR, AMDHD1, ANKDD1B, ANKH, ANKS4B, ANO9, ARL10, ARL4D, ARMH1, ARRDC2, ARSL, ASCL4, ATOH1, AVIL, AXIN1, B3GNT7,
BCL2L15, BPIFB3, BTN1A1, BTNL8, C10orf55, C2CD4C, CA6, CABP7, CACNA1G, CALML4, CARTPT, CASP16P, CCDC117, CCDC136, CCDC148, CCDC162P, CCDC27, CCDC39, CCDC54, CCL15, CCPG1, CD70, CDCP1, CDHR5, CDX1,
CDX2, CDX4, CELA3B, CENPK, CEP20, CEP89, CERS6, CHAC1, CLCN2, CLDN7, CLRN3, COLQ, CTRB1, CTRB2, CUBN, CUZD1, CYP17A1, CYP2J2, CYP2S1, CYS1, DCBLD2, DCDC2, DEFA4, DEUP1, DHRS9,
DOT1L, DPCD, DTWD2, DUSP16, DYRK4, ECEL1, EPS8L3, ERN2, ESRRA, ESRRB, EXD3, FANCA, FBXL15, FERD3L, FGF13, FLJ22184, FMO5, FRMD1, FSD1, GARIN1A, GCG, GEMIN7, GFRA1, GJC1, GLB1L3,
GLOD5, GLRA2, GNGT2, GPAT2, GPR155, GPRC6A, GPT2, GRIA4, GRIK2, GRM8, GSC2, GSDMB, HCN3, HDGFL1, HHLA2, HIPK2, HIPK3, HOXA4, HOXB4, HOXC4, HOXD4, IFFO2, IL20, INAVA, INSL5,
IPMK, ITIH6, ITM2C, ITPRIPL2, JAG1, JARID2, JUN, KATNAL2, KCNJ11, KCNJ8, KDM4E, KIAA0232, KIAA1549, KIF19, KIR2DL4, KLHDC7A, KLHL1, KLHL11, KLHL2, LARP6, LDHD, LMTK1, LOC100132731, LRIG1, LRRC42,
MAB21L2, MAPK11, MAST1, MASTL, MEIOC, MEIS3, MEP1A, MID2, MISO1, MLH3, MOCS1, MOGAT1, MOGAT2, MROH8, MSANTD3-TMEFF1, MTCL3, MTG1, MUC12, MUC4, MUC5AC, MYO15A, MYO3A, NANP, NCAN, NCAPH2,
NDC80, NDST2, NFIL3, NHSL3, NKX2-3, NPAS3, NRXN1, NUDT7, NXPE1, ODAD1, OTUB2, PARP8, PCDHA11, PCDHA9, PDIK1L, PDZD4, PDZD7, PGBD1, PLA2G4C, PLAAT2, PMEL, POLN, PPM1J, PRAMEF19, PRICKLE2,
PRND, PTGER2, PTPRR, PYY, RAD51AP2, RAD54B, REG1B, REG4, REP15, RGL1, RGS22, RGS9, RHCE, RHD, RTKN2, RXFP2, SCNN1B, SCOC, SERPINA12, SERTAD4, SHCBP1L, SHROOM4, SLC10A5, SLC1A7, SLC22A9,
SLC27A5, SLC2A13, SLC39A12, SLC4A5, SLC7A8, SMPX, SMYD1, SNAP25, SOX10, SOX12, SOX17, SOX18, SOX4, SOX7, SOX8, SOX9, SPATA9, SPATS1, SPIN3, SPOCK3, SST, ST6GALNAC6, STK35, SYCE1, SYNPO2L,
SYTL5, TACR2, TBX6, TEK, TFF2, TGIF2, TGIF2-RAB5IF, TKTL2, TMC3, TMEFF1, TMEM177, TMEM185A, TMEM186, TMIGD1, TMPRSS11B, TNFSF4, TOPBP1, TRAF3IP2, TRAM1L1, TRDN, TRIM7, TRMO, TSGA10IP, TSHZ2, TSPAN7,
TULP4, UBQLNL, UCP3, UGT2B10, UGT2B11, UGT2B28, UGT2B7, UTS2, VEGFB, VSIG1, VWA5B2, WDHD1, WDR17, WDR27, WEE2, WFDC2, WNT9A, WWC1, XCL1, XCL2, ZBTB10, ZDHHC15, ZNF132, ZNF684, ZNF804B,
ZRSR2
